# regulation of canonical Wnt signaling pathway

Organism: Mus musculus
Source: Gene Ontology annotations
Aspect: biological process
Evidence codes: IBA biological aspect of ancestor; IDA direct assay; IEA electronic annotation; IGI genetic interaction; IMP mutant phenotype; IPI physical interaction; ISO sequence orthology; ISS sequence or structural similarity

Any process that modulates the rate, frequency, or extent of the Wnt signaling pathway through beta-catenin, the series of molecular signals initiated by binding of a Wnt protein to a frizzled family receptor on the surface of the target cell, followed by propagation of the signal via beta-catenin, and ending with a change in transcription of target genes.

Genes annotated directly (23):
- Amer1 (APC membrane recruitment 1): involved in, ISS; IBA; IEA; ISO
- Axin1 (axin 1): acts upstream of or within, IDA PMID:14981260
- Btrc (beta-transducin repeat containing protein): involved in, IDA PMID:18929646
- Ccny (cyclin Y): involved in, ISS; IBA; IEA; ISO
- Ccnyl1 (cyclin Y-like 1): involved in, IMP PMID:34431536; IBA
- Ctnnd2 (catenin delta 2): involved in, ISO
- Daam2 (dishevelled associated activator of morphogenesis 2): involved in, IDA PMID:25754822
- Emd (emerin): involved in, IEA; ISO
- Folr1 (folate receptor alpha): involved in, IMP (occurs in embryonic fibroblast) PMID:21649587
- Fzd7 (frizzled class receptor 7): involved in, ISO
- Gnaq (guanine nucleotide binding protein, alpha q polypeptide): involved in, ISO
- Gskip (GSK3B interacting protein): involved in, IEA
- Ift20 (intraflagellar transport 20): acts upstream of or within, IMP (regulates canonical Wnt signaling pathway) PMID:18981227
- Kpna1 (karyopherin subunit alpha 1): acts upstream of or within, IMP (occurs in skeletal muscle satellite cell) PMID:27434733
- Lrrk2 (leucine-rich repeat kinase 2): involved in, IPI with Axin1, Dvl1, Ctnnb1, Gsk3b PMID:22899650; IBA; IEA
- Mks1 (MKS transition zone complex subunit 1): acts upstream of or within, IMP (occurs in fibroblast) PMID:23454480; IMP (occurs in brain) PMID:23454480; IMP (occurs in metanephros) PMID:23454480
- Otulin (OTU deubiquitinase with linear linkage specificity): involved in, IDA PMID:23708998
- Psen1 (presenilin 1): involved in, IMP PMID:11517342
- Ror2 (receptor tyrosine kinase-like orphan receptor 2): acts upstream of or within, IMP PMID:20660756
- Wwtr1 (WW domain containing transcription regulator 1): acts upstream of or within, IGI with Yap1 (occurs in pretubular aggregate; regulates canonical Wnt signaling pathway) PMID:23974041 | involved in, IBA; IEA
- Yap1 (yes-associated protein 1): acts upstream of or within, IGI with Wwtr1 (occurs in pretubular aggregate; regulates canonical Wnt signaling pathway) PMID:23974041 | involved in, IEA
- Zfp703 (zinc finger protein 703): involved in, IDA PMID:21317240
- Znrf3 (zinc and ring finger 3): involved in, IMP PMID:22575959

Genes annotated directly: involved in, ISS; IEA; ISO (5):
Gpc3 Dact1 Fam53b Rnf14 Cdk14

Genes annotated directly: involved in, IBA (4):
Reck, Ppp2r3a, Amer2, Amer3

Further genes annotated to more specific terms (232):
Adgra2 Adnp Amfr Ankrd6 Ankrd66 Apc Apc2 Apoe App Aspm Atp6ap2 Axin2 Bambi Bicc1 Bmal1 Bmp2 Caprin2 Cav1 Cby1 Ccar2 Ccdc88c Cdh1 Cdh2 Cdh3 Cdon
Chd8 Col1a1 Csnk1a1 Csnk1d Csnk1e Csnk1g1 Csnk1g2 Csnk1g3 Ctdnep1 Cthrc1 Ctnnb1 Ctnnbip1 Cyld Dab2 Dab2ip Dact3 Dapk3 Ddit3 Ddx3x Dkk1 Dkk2 Dkk3 Dkk4 Dkkl1 Dlx5
Draxin Eda Egf Egfr Egr1 Fermt1 Fgf10 Fgf2 Fgf9 Fgfr2 Fgfr3 Foxo1 Foxo3 Frat1 Frmd8 Frzb Fuz Fzd1 Fzd6 Fzd9 G3bp1 Gid8 Gli1 Gli3 Gpc5
Grem1 Gsdma3 Gsk3a Gsk3b Hdac1 Hdac2 Hhex Ilk Invs Isl1 Jade1 Jrk Kank1 Kctd1 Kremen1 Lats1 Lats2 Lgr4 Lgr5 Limd1 Lmbr1l Lmx1a Lrp4 Lrrk1 Lypd6
Lzts2 Mad2l2 Map3k1 Mapk14 Mcc Mdk Mesp1 Mest Mllt3 Nek4 Nfkb1 Nherf1 Nkd1 Nkd2 Nkx2-5 Nle1 Nog Notch1 Notum Nphp3 Nphp4 Nppa Nrarp Otud5 Peg12
Pfdn5 Pin1 Pin1rt1 Plekha4 Potefam3a Ppm1a Ppm1b Ppm1n Ppp2ca Prdm15 Prickle1 Prkn Ptk7 Ptpro Ptpru Rapgef1 Rbms3 Rbpj Rnf146 Rnf220 Rps12 Rspo1 Rspo2 Rspo3 Rspo4
Ruvbl1 Ruvbl2 Sbno1 Scel Scyl2 Sdhaf2 Sema5a Sfrp1 Sfrp2 Sfrp4 Sfrp5 Shh Shisa3 Shisa6 Siah2 Smad3 Smad4 Snai2 Sost Sostdc1 Sox10 Sox13 Sox17 Sox2 Sox4
Sox9 Spin4 Src Stk11 Stk3 Stk4 Sulf2 Tbl1xr1 Tbx18 Tcf7l2 Tgfb1 Thra Tle1 Tle2 Tle3 Tle4 Tle5 Tle6 Tle7 Tmem131l Tmem170b Tmem196 Tmem198 Tmem278 Tmem64
Tmem88 Tmem9 Tnks Tnks2 Tpbg Tpbgl Trpm4 Ttc21b Ubac2 Ube2b Ubr5 Usp34 Usp46 Usp47 Usp8 Vcp Vps35 Wdr20 Wdr20rt Wdr48 Wls Wnk1 Wnk2 Wnt10b Wnt11
Wnt3a Wnt5a Wnt5b Xiap Zbed3 Zeb2 Zranb1

Identifier: GO:0060828
Synonyms: regulation of canonical Wnt receptor signaling pathway; regulation of canonical Wnt receptor signalling pathway; regulation of canonical Wnt-activated signaling pathway; regulation of Wnt receptor signaling pathway through beta-catenin
Parent terms: is a regulation of Wnt signaling pathway
Regulates: regulates canonical Wnt signaling pathway
Child terms with annotated genes: negative regulation of canonical Wnt signaling pathway (140); positive regulation of canonical Wnt signaling pathway (117)
